somatic stem cell population maintenance
Gallus gallus, Gene Ontology annotations

Any process by which an organism retains a population of somatic stem cells, undifferentiated cells in the embryo or adult which can undergo unlimited division and give rise to cell types of the body other than those of the germ-line.

Identifier: GO:0035019
Parent terms: is a stem cell population maintenance
Aspect: biological process
Evidence codes: IEA electronic annotation; ISS sequence or structural similarity

Genes annotated directly (1):
- NR5A2 (nuclear receptor subfamily 5 group A member 2): involved in, ISS

Genes annotated directly: involved in, IEA (4):
- A0A8V0YYM3
- NOG (noggin)
- REST (RE1 silencing transcription factor)
- ZFP36L2 (ZFP36 like 2 zinc finger CCCH-type)
